GO term: mRNA regulatory element binding translation repressor activity
Species: Dictyostelium discoideum
Database: Gene Ontology annotations
Description: Antagonizes the ribosome-mediated translation of mRNA into a polypeptide via direct binding (through a selective and non-covalent interaction) to nucleic acid.
Identifier: GO:0000900
Synonyms: translation repressor activity, mRNA regulatory element binding
Parent terms: is a translation repressor activity
Aspect: molecular function
Evidence codes: IBA biological aspect of ancestor

Genes annotated directly (2):
- DDB_G0279309 (hypothetical protein): enables, IBA
- DDB_G0284475 (hypothetical protein): enables, IBA
